microRNA set: negative regulation of chorionic trophoblast cell proliferation (GO:1901383)
Species: Homo sapiens
Database: miEAA, GO Annotations indirect mature

microRNAs (45):
hsa-miR-103a-2-5p, hsa-miR-1200, hsa-miR-122-5p, hsa-miR-1236-3p, hsa-miR-147a, hsa-miR-22-3p, hsa-miR-2276-5p, hsa-miR-2277-3p, hsa-miR-3194-5p, hsa-miR-323a-3p, hsa-miR-3660, hsa-miR-3682-5p, hsa-miR-376a-3p, hsa-miR-376a-5p, hsa-miR-376b-3p, hsa-miR-376c-3p, hsa-miR-378a-5p, hsa-miR-3943, hsa-miR-412-3p, hsa-miR-4313, hsa-miR-4438, hsa-miR-4469, hsa-miR-4526, hsa-miR-4639-3p, hsa-miR-4691-5p,
hsa-miR-4698, hsa-miR-4699-3p, hsa-miR-4778-3p, hsa-miR-5586-5p, hsa-miR-642a-5p, hsa-miR-6512-3p, hsa-miR-6720-5p, hsa-miR-6749-3p, hsa-miR-676-5p, hsa-miR-6792-3p, hsa-miR-6794-3p, hsa-miR-6801-3p, hsa-miR-6810-3p, hsa-miR-6815-3p, hsa-miR-6837-3p, hsa-miR-6858-3p, hsa-miR-6875-3p, hsa-miR-6892-3p, hsa-miR-8063, hsa-miR-877-3p
